Organism: Rattus norvegicus
Source: miEAA, GO Annotations indirect mature

microRNAs (6):
rno-miR-138-5p, rno-miR-140-5p, rno-miR-200a-3p, rno-miR-34a-5p, rno-miR-93-5p, rno-miR-9a-5p

microRNA set: positive regulation of histone methylation (GO:0031062)
